Organism: Homo sapiens
Source: Enrichr library Rare Diseases GeneRIF Gene Lists
Set type: genes associated with a disease
Resource: https://www.ncbi.nlm.nih.gov/gene/about-generif

Genes (10):
- CCL2 (C-C motif chemokine ligand 2)
- FOXP3 (forkhead box P3)
- HLA-A (major histocompatibility complex, class I, A)
- HLA-B (major histocompatibility complex, class I, B)
- HLA-C (major histocompatibility complex, class I, C)
- IFNG (interferon gamma)
- LCN2 (lipocalin 2)
- MS4A1 (membrane spanning 4-domains A1)
- MTOR (mechanistic target of rapamycin kinase)
- TGFB1 (transforming growth factor beta 1)

Gene set: Polyomavirus allograft nephropathy
